positive regulation of membrane protein ectodomain proteolysis
Danio rerio, Gene Ontology annotations

Any process that activates or increases the frequency, rate or extent of membrane protein ectodomain peptidolysis.

Identifier: GO:0051044
Synonyms: up regulation of membrane protein ectodomain proteolysis; up-regulation of membrane protein ectodomain proteolysis; upregulation of membrane protein ectodomain proteolysis
Parent terms: is a positive regulation of protein catabolic process; is a positive regulation of proteolysis; is a regulation of membrane protein ectodomain proteolysis
Regulates: positively regulates membrane protein ectodomain proteolysis
Aspect: biological process
Evidence codes: IBA biological aspect of ancestor

Genes annotated directly (1):
- adam8b (ADAM metallopeptidase domain 8b): involved in, IBA
